TBX6 (T-box transcription factor 6)
Homo sapiens, ChEA3 tissue library, skin

Content: genes co-expressed with the factor in samples of this tissue

Co-expressed genes (300):
RP11-229P13.2, LINC03042, NOS2P3, KCNK3, AC111200.2, STMND1, APOC1P1, HMGB1P39, AC156455.2, FRMPD3, MDS2, ZIM3, NLRP12, TMEM266, CTD-2521M24.4, ATP1A4, LILRA2, AC110926.4, SLC26A8, SULT2A1, SIGLEC11, SVOP, AC016712.1, FCRL2, MYT1L,
CYP3A43, AP006285.1, AP006285.2, SLC30A2, CATIP, PLA2G2C, VSIG1, RHBG, CFAP97D1, NR1I3, SLC36A2, RP11-270M14.1, RP11-809N15.3, ACOXL, ABHD1, CEACAM22P, RP11-804M7.1, ZDHHC8BP, MEFV, GP2, AC019109.1, YWHAQP5, SNTG1, RSPH10B2, ADGRD2,
HAMP, RP11-339B9.1, ASB18, AC005176.2, ACTG1P9, RPS6P20, TMEM105, MTCO1P25, FRRS1L, RP11-586D19.1, KCTD19, POLN, IZUMO2, SLAMF6, CTC-543D15.1, DYDC1, UNGP1, RP11-566K19.12, RP11-483G21.3, MRPS17P1, ELOCP33, BSND, ZNF835, LYL1, PDCD6IPP2,
AQP6, RP11-346I3.2, RP11-58E21.1, NWD1, RP11-333E13.4, SLC7A9, SLC13A5, RP5-1198O20.5, FLJ42102, RP11-77H9.1, FAM153CP, AC009967.3, VENTXP4, CDH17, ARL11, CYP1A2, PRAM1, CLEC3A, RP11-153I24.5, CCDC198, C1orf167, PRSS40A, AC010886.2, AL049794.1, CSTL1,
BCL2L15, AMD1P4, BNIP3P28, AC063976.7, GSTT4, NCMAP, PSPN, MKRN9P, RP11-124D2.7, ZNF843, TCF23, MINAR2, CDHR4, CTRC, CYP8B1, XKR5, TLCD3B, TBXA2R, DOCK8-AS1, MSANTD1, EIF5AP2, CASP16P, FFAR4, AL360294.1, CCDC62,
ADRA1A, KCNG4, RP11-347C12.3, IYD, DAND5, RP13-130D24.1, KRTAP9-6, AL354828.1, SPIB, NMUR1, TBC1D27P, CLEC4C, MAST1, CDH18, MED15P9, OTUD6A, HSD17B13, NYAP2, LRRD1, NPHS1, LPO, IL10, CABP4, IAPP, TERB1,
HMGB1P8, WDR97, Z97634.3, FBXW12, RPS20P22, KLF2P4, ONECUT3, SYNE4, RBM22P2, WFDC8, HSCB, INGX, SMIM31, CTD-2542C24.2, MRLN, TAF1L, MTND4P30, CIROZ, TMEM169, HAP1, SLC19A4P, CHRNB4, CMB9-22P13.1, ZNF713, SCIMP,
ATP6V0D2, MARCKSL1P2, FCAR, ATP5F1EP2, FUT6, PDZD7, AC105339.1, NPFFR1, CTB-134H23.3, TMPRSS11BNL, RP1-217P22.2, RP11-551L14.4, DNAJB13, F2RL3, ZFR2, RPL29P25, RP11-820K3.3, TMEM145, PRR27, SH2D6, B3GNT6, AC073551.1, WNT9B, RP11-466F5.6, AL353898.1,
HCAR1, GRM6, E2F3P2, TMEM191C, ZNF969P, SEC14L4, RP11-310N16.1, AGMAT, CYP17A1, DMBT1L1, SPMIP5, TRIM73, BNIP3P37, PTCHD1, IZUMO1, AGXT, PDE6B, TPTE2P2, DGKB, SLC52A1, ITGA2B, RP11-791G16.2, TTC16, RP11-365F18.3, MTND1P10,
KCNA7, SRARP, SLC36A3, C6orf163, LRRC36, PABIR3, RP11-231P20.2, TMEM150B, USHBP1, PRR19, DIRAS2, TLR10, SWSAP1, DNAAF6, WDR31, RP13-198D9.4, CTC-281F24.3, FBXW10, GAPDHP72, HRH4, CELA2A, BEND2, TMEM213, SLC22A11, ABCC6,
RP11-288E14.2, CFAP74, GTF2IP11, LINC00674, RP11-1348G14.1, PDE4C, PNLIPRP1, EXOC3L2, NAP1L6P, FTLP2, LGSN, OR13I1P, CATSPERG, ADAM29, FBXO43, RP11-624J6.2, MOBP, KCNE3, IARS2P1, AAMDC, LRTOMT, PNLIPP1, SYP, IL12RB1, RP11-583F2.1,
MORN3, AL354828.2, HYAL4, EEF1A1P8, CNBD2, AGBL4, DFFB, CTC-539A10.7, TMEM130, TASL, ACSL6, WBP2NL, ZNF785, SPATA31A7, CRTAM, FUT1, PTGES3L, SLIRP-OT1, COX6B2, SEC14L3, ARHGDIG, DNAJC5B, RP11-169L17.3, ZNF674, FAM9B
